Set: PMC10156718-41598 2023 34287 MOESM2 ESM.xlsx-AKT3 Neighbors-Symbol AKT3
Species: Homo sapiens
Database: Enrichr library Rummagene kinases
Study: PMC10156718
Set type: gene sets mined from supplementary tables of open-access papers
Resource: https://rummagene.com/

Genes (1662):
ABCA5, ABCB1, ABCC9, ABI1, ABI2, ABI3, ABL1, ACIN1, ACTB, ACTG1, ACTL6A, ACTL6B, ADAM17, ADCY1, ADCY2, ADCY3, ADCY4, ADCY5, ADCY6, ADCY7, ADCY8, ADCY9, ADGRE1, ADPGK, AFAP1,
AFG3L2, AGO1, AGO2, AGO3, AGO4, AGPAT3, AGPAT4, AGRN, AGT, AIFM1, AK1, AK2, AKR1B1, AKT1, AKT1S1, AKT2, AKT3, ALDH3A1, ALDH3A2, ALG1, ALG11, ALG1L2, ALG2, ALK, ALS2,
ANK2, ANK3, ANKDD1A, ANKDD1B, ANKEF1, ANKHD1, ANKHD1-EIF4EBP3, ANKLE1, ANKRD1, ANKRD17, ANKRD28, ANKRD42, ANKRD44, ANKRD52, ANKRD53, ANKRD65, ANKS6, ANXA5, AP2B1, APAF1, APC, APC2, API5, APLP2, APOE,
APP, APPL1, AR, ARAF, ARF1, ARF3, ARF4, ARF5, ARF6, ARHGAP35, ARHGEF7, ARID1A, ARID2, ARID4B, ARL1, ARL10, ARL11, ARL13B, ARL15, ARL16, ARL3, ARL4A, ARL4C, ARL4D, ARL5A,
ARL5B, ARL6, ARL8A, ARL8B, ARMC2, ARRB1, ARRB2, ARVCF, ASB7, ATAD2B, ATCAY, ATF2, ATF4, ATF6B, ATG13, ATG4A, ATG4D, ATG5, ATG7, ATG9A, ATM, ATP7A, ATP7B, ATP8A2, ATR,
ATRX, ATXN1, ATXN2, ATXN2L, AURKA, AURKB, AXIN1, AXIN2, AZI2, B4GALNT4, BACE1, BAD, BAG1, BARD1, BCL2, BCL2A1, BCL2L1, BCL2L11, BCL2L2, BCL9L, BDNF, BECN1, BIRC2, BIRC3, BIRC5,
BIRC6, BIRC7, BIRC8, BLNK, BMF, BMI1, BMP2, BMP3, BMP4, BMP5, BMP6, BMP7, BMP8A, BMP8B, BNIP3, BPTF, BRAF, BRCA1, BRCA2, BRD1, BRD2, BRD3, BRD4, BRD8, BRF1,
BRF2, BRPF1, BRPF3, BTBD10, BTRC, BUB1B-PAK6, C8orf44-SGK3, CACUL1, CALB2, CALD1, CALM1, CALM2, CALM3, CAMK1, CAMK1D, CAMK1G, CAMK2A, CAMK2B, CAMK2D, CAMK2G, CAMK4, CAMKK1, CAP1, CAP2, CAPZB,
CASK, CASKIN2, CASP2, CASP3, CASP7, CASP8, CASP9, CAT, CBFB, CBL, CBLB, CBLC, CBS, CCDC88A, CCDC88B, CCDC88C, CCNA2, CCNB1, CCNB2, CCND1, CCND2, CCND3, CCNE1, CCNE2, CCNG1,
CCNG2, CCNH, CD28, CD4, CD44, CD80, CD86, CDC25B, CDC34, CDC37, CDC42, CDC45, CDC6, CDH1, CDK1, CDK10, CDK14, CDK15, CDK16, CDK17, CDK18, CDK2, CDK20, CDK3, CDK4,
CDK5, CDK6, CDK7, CDK9, CDKL1, CDKL2, CDKN1A, CDKN1B, CDKN2A, CDKN2B, CDKN2C, CDKN2D, CDKN3, CDS1, CDS2, CEBPA, CEBPB, CEBPG, CECR2, CENPE, CEP152, CEP170, CERS2, CERS4, CERS5,
CERS6, CFL1, CFL2, CHEK1, CHEK2, CHKA, CHKB, CHRFAM7A, CHRNA7, CHRNB1, CHUK, CLIC1, CLIP3, CLIP4, CLK2, CLK4, CNKSR2, CNN2, CNN3, CNR1, COBL, COL11A1, COL1A1, COL1A2, COL2A1,
COL3A1, COL4A1, COL4A2, COL4A4, COL4A5, COL4A6, COL5A1, COL5A3, COL9A2, COMMD3-BMI1, COPA, CORO1A, COX20, COX7A1, CPAP, CPLANE2, CRB1, CRBN, CREB1, CREB3, CREB3L1, CREB3L2, CREB3L4, CREB5, CREBBP,
CRK, CRKL, CRTC1, CRTC2, CS, CSF1R, CSK, CSNK1A1, CSNK1G2, CSNK2A1, CSNK2A2, CSNK2A3, CSNK2B, CTLA4, CTNNB1, CTNND1, CTNND2, CTTNBP2, CUL1, CUL3, CXCR1, CXCR4, CYCS, CYLD, CYTIP,
DAAM2, DAB2, DAPK2, DAPK3, DAPP1, DCAF11, DDIT4, DDX6, DENND1A, DENND1B, DEPDC5, DEPTOR, DERL1, DERL2, DERL3, DGCR8, DICER1, DIRAS1, DIS3, DIS3L, DIS3L2, DLG1, DLG2, DLG3, DLG4,
DLG5, DMC1, DMTF1, DNAAF10, DNAAF11, DNAJC27, DNAJC6, DNM3, DOCK4, DOCK7, DOK1, DOK2, DOK3, DOK4, DOK5, DOK6, DOK7, DOLPP1, DPY30, DRC8, DROSHA, DSTN, DUSP1, DUSP12, DUSP16,
DUSP19, DUSP26, DUSP4, DUSP5, DUSP6, DUSP8, DUT, DVL1, DVL1P1, DVL2, DVL3, DYNC1H1, DYRK1B, E2F1, E2F2, E2F3, E2F4, E2F5, E2F7, EDA, EDEM2, EDNRB, EEF2, EFCAB7, EFHB,
EFNA1, EFNA3, EFNA4, EFNA5, EFNB1, EFNB2, EFNB3, EFTUD2, EGFLAM, EGFR, EGR1, EIF4B, EIF4EBP1, EIF4EBP2, EIF4G1, EIF4G2, EIF4G3, ELAVL4, EML4, EMSY, ENAH, ENO1, ENO2, EP300, EPAS1,
EPS15, EPS15L1, ERBB2, ERBB3, ERBB4, ERBIN, ERI1, ERLEC1, ERO1B, ESCO2, ESPN, ESR1, ETNK1, ETNK2, ETV1, ETV5, EVL, EYA1, EYA4, EZH1, EZH2, F2RL3, FAM174C, FBXW11, FBXW7,
FGF1, FGF11, FGF12, FGF13, FGF14, FGF2, FGF7, FGF9, FGFR1, FGFR2, FGFR3, FGFR4, FHIT, FKBP10, FKBP11, FKBP14, FKBP15, FKBP1A, FKBP1B, FKBP1C, FKBP2, FKBP3, FKBP4, FKBP5, FKBP8,
FKBP9, FLNA, FLOT2, FLT1, FLT3, FLT4, FMN1, FMN2, FMNL1, FMR1, FNDC3B, FOS, FOXA1, FOXA2, FOXC1, FOXC2, FOXM1, FOXO1, FOXO3, FOXO4, FOXP1, FOXP3, FRAT1, FRAT2, FRK,
FRMPD2, FRMPD2B, FRS2, FRS3, FXR1, FXR2, FYN, FZD1, FZD10, FZD2, FZD4, FZD5, FZD6, FZD7, FZD8, GAB1, GABPB2, GABRG2, GADD45A, GAK, GAPDH, GART, GAS7, GATA2, GATA3,
GBA2, GDF1, GDF10, GDF11, GDF15, GDF5, GEM, GET3, GFAP, GFUS, GLO1, GLRX, GMPR, GMPR2, GNA11, GNAI1, GNAQ, GNAS, GNAZ, GNB1, GNB2, GNB4, GNB5, GNG10, GNG11,
GNG12, GNG2, GNG3, GNG5, GNG5B, GNG7, GNG8, GNGT2, GOPC, GPN2, GPX2, GPX4, GPX7, GPX8, GRAP, GRAP2, GRAPL, GRB10, GRB2, GRIA2, GRID2IP, GRIN1, GRIN2A, GRIP1, GRK2,
GRK3, GRK4, GRK5, GRK6, GRM3, GSK3A, GSK3B, GSN, GSTM2, GSTM3, GYS1, H2AC25, H2AC4, H2AC8, H2AZ1, H2AZ2, H2BC13, H2BC18, H2BC5, H3-3A, H3-5, H3C13, H3C14, H3C15, H3C2,
H4C1, H4C11, H4C12, H4C13, H4C14, H4C15, H4C16, H4C2, H4C3, H4C4, H4C5, H4C6, H4C8, H4C9, HACE1, HBEGF, HCK, HDAC1, HDAC2, HDAC4, HDAC5, HDAC6, HDAC9, HELZ2, HGF,
HGS, HIF1A, HIF3A, HIPK2, HK1, HMGB2, HNRNPU, HPCA, HPCAL4, HPGDS, HPRT1, HPS3, HRAS, HSF1, HSF2, HSF4, HSP90AA1, HSP90AA4P, HSP90AB1, HSP90AB3P, HSP90B1, HSP90B2P, HSPA1A, HSPA1B, HSPA1L,
HSPA2, HSPA5, HSPA8, HSPB1, HSPB2, HSPBP1, HSPG2, HTR2A, HTT, HUNK, IDH1, IDH2, IFI44, IGF1, IGF1R, IGF2, IGF2BP3, IGF2R, IGFBP2, IGFBP3, IGFBP4, IGFBP7, IGHMBP2, IGLL1, IGLL5,
IHH, IKBKB, IKBKG, IL13, IL16, IL4, IL6, ILK, ILKAP, IMPDH1, IMPDH2, ING5, INHBA, INHBB, INPP4B, INPP5B, INPP5D, INPP5E, INPP5J, INPP5K, INPPL1, INSR, INVS, IP6K1, IP6K2,
IP6K3, IPMK, IRAK4, IRS1, IRS2, ITGA3, ITGA4, ITGAV, ITGB1, ITGB2, ITGB3, ITGB7, ITGB8, ITPKB, ITPKC, ITPR1, ITPR2, ITSN1, ITSN2, IWS1, JAG1, JAG2, JAK1, JAK2, JUN,
JUP, KANK1, KANK2, KANK3, KANK4, KAT2A, KAT2B, KAT6A, KAT6B, KCNIP4, KCTD12, KCTD20, KDM5A, KDM5B, KDM6A, KDM6B, KDR, KEAP1, KIAA1614, KIF11, KIF13A, KIF13B, KIF16B, KIF18A, KIF19,
KIF1A, KIF1B, KIF20A, KIF20B, KIF21B, KIF22, KIF26A, KIF26B, KIF2A, KIF2C, KIF3A, KIF3C, KIF5A, KIF5B, KIF5C, KIF6, KIFC1, KIFC2, KIFC3, KIRREL1, KIRREL3, KIT, KITLG, KLF4, KLHDC1,
KMT2B, KMT2D, KPNA3, KPNA4, KRAS, LAG3, LAMC2, LCK, LCP1, LDHA, LEF1, LGR5, LLGL1, LLGL2, LMNA, LMNB1, LMNB2, LNX1, LNX2, LONRF2, LRCH2, LRFN5, LRGUK, LRP6, LRRC1,
LRRC15, LRRC49, LRRK1, LRRK2, LRRN3, LYN, LZTR1, MAF1, MAGI3, MAP1A, MAP1B, MAP1LC3A, MAP2, MAP2K1, MAP2K2, MAP2K3, MAP2K4, MAP2K5, MAP2K6, MAP2K7, MAP3K1, MAP3K14, MAP3K5, MAP3K6, MAP3K8,
MAP3K9, MAP4K1, MAP4K2, MAP4K3, MAPK1, MAPK10, MAPK11, MAPK12, MAPK13, MAPK14, MAPK15, MAPK3, MAPK4, MAPK6, MAPK7, MAPK8, MAPK9, MAPKAP1, MAPKAPK2, MAPKAPK3, MAPKAPK5, MCL1, MDK, MDM2, MDM4,
MDN1, MEAF6, MEAK7, MEF2A, MEF2C, MEF2D, MELK, MET, MGMT, MGST1, MIB1, MIB2, MICAL3, MINDY1, MITF, MKI67, MKRN1, MKRN4P, MLST8, MMP15, MMP16, MMP17, MMP2, MMP24, MMP25,
MMP8, MMP9, MOSPD1, MOSPD3, MPDZ, MPP1, MPP2, MPP3, MPP7, MPPED2, MRAS, MRPL16, MS4A2, MSH6, MT-CO2, MTCP1, MTOR, MYCN, MYD88, MYH11, MYL12A, MYL12B, MYL9, MYO15A, MYO1B,
MYSM1, NAP1L1, NAP1L2, NAP1L3, NAP1L5, NAV3, NCAM1, NCK1, NCK2, NCKAP1, NCKAP1L, NCOR1, NCOR2, NDE1, NDUFS1, NEDD4, NEDD4L, NEGR1, NEK2, NEK6, NEK7, NES, NF1, NF2, NFAT5,
NFE2L1, NFE2L2, NFKB1, NFKB2, NFKBIA, NFKBIB, NFKBID, NFKBIE, NFKBIZ, NGDN, NGF, NHERF1, NHERF2, NIM1K, NODAL, NOS1, NOS2, NOS3, NOTCH1, NOTCH2, NOTCH3, NPAS3, NPHP3, NPRL2, NPRL3,
NR1H2, NR1H3, NR3C1, NR4A1, NRAS, NRG1, NTF3, NTF4, NTRK2, NTRK3, NUAK1, NUDCD1, NUDT14, NUMB, NUMBL, NUP160, OCRL, OGT, ORC4, ORC6, OS9, OXSR1, P4HB, PAFAH1B1, PAG1,
PAK1, PAK2, PAK3, PAK4, PAK6, PALLD, PALS1, PALS2, PAPLN, PARD3, PARD3B, PARD6A, PARD6B, PARD6G, PARK7, PARP1, PARP2, PASK, PDCD4, PDCD6, PDE3A, PDE3B, PDGFB, PDGFC, PDGFD,
PDGFRA, PDGFRB, PDIA3, PDIK1L, PDK1, PDK2, PDK3, PDK4, PDLIM5, PDP1, PDP2, PDPK1, PDPK2P, PDZD11, PDZD2, PDZD7, PEX11B, PFKFB2, PGR, PHF20, PHKG2, PHLPP1, PHLPP2, PI4KA, PI4KB,
PIANP, PIDD1, PIGA, PIGF, PIK3AP1, PIK3C2A, PIK3C2B, PIK3C3, PIK3CA, PIK3CB, PIK3CD, PIK3CG, PIK3R1, PIK3R2, PIK3R3, PIK3R4, PIK3R5, PIK3R6, PIKFYVE, PIM1, PIM2, PIM3, PIN1, PINK1, PIP4K2A,
PKM, PKMYT1, PKN1, PKN2, PKP1, PKP2, PKP3, PKP4, PLCB1, PLCB2, PLCB3, PLCB4, PLCD1, PLCD3, PLCE1, PLCG1, PLCG2, PLCH1, PLCH2, PLCL1, PLCL2, PLD1, PLD2, PLEK, PLEKHF2,
PLEKHG3, PLEKHO1, PML, POLE, POLR2L, POU5F1, POU5F1B, PPARD, PPARG, PPARGC1A, PPM1A, PPM1B, PPM1D, PPM1E, PPM1F, PPM1G, PPM1K, PPM1L, PPM1N, PPP1CA, PPP1CB, PPP1CC, PPP1R12A, PPP1R16B, PPP2CA,
PPP2CB, PPP2R1A, PPP2R1B, PPP2R2A, PPP2R2B, PPP2R2C, PPP2R2D, PPP2R3A, PPP2R3B, PPP2R3C, PPP2R5A, PPP2R5B, PPP2R5C, PPP2R5D, PPP2R5E, PPP3CA, PPP3CB, PPP3CC, PPP3R1, PPP4C, PPP5C, PPTC7, PRDM1, PREX2, PRKAA1,
PRKAA2, PRKAB1, PRKACA, PRKACB, PRKAG2, PRKAR1A, PRKAR1B, PRKCD, PRKCE, PRKCZ, PRKDC, PRKN, PRKX, PRKY, PRMT6, PROM1, PROM2, PRR5, PSEN1, PSKH1, PTCH1, PTEN, PTGS2, PTK2, PTK2B,
PTK6, PTPA, PTPN1, PTPN11, PTPN12, PTPN13, PTPN14, PTPN18, PTPN2, PTPN21, PTPN22, PTPN23, PTPN3, PTPN4, PTPN5, PTPN6, PTPN7, PTPN9, PTPRA, PTPRB, PTPRD, PTPRE, PTPRF, PTPRG, PTPRJ,
PTPRK, PTPRM, PTPRN, PTPRN2, PTPRO, PTPRS, PTPRT, PTPRU, PTPRZ1, PXN, PYCR3, RAB11A, RAB11B, RAB12, RAB14, RAB25, RAB2A, RAB2B, RAB31, RAB39A, RAB39B, RAB42, RAB4A, RAB4B, RAB5A,
RAB7A, RAB9B, RABGEF1, RABL2A, RABL2B, RAC1, RAC2, RAC3, RAD51B, RAD51C, RAD51D, RAF1, RALA, RALB, RALGDS, RAP1A, RAP1B, RAP1BL, RAP2A, RAP2B, RAP2C, RASA1, RASA2, RASA3, RASA4,
RASA4B, RASD1, RASD2, RASGEF1B, RASGRF1, RASGRF2, RASGRP1, RASGRP2, RASGRP4, RASL10A, RASL11A, RASL12, RB1, RBPJ, RBSN, REL, RELA, RELN, REM1, REM2, RERG, RERGL, REXO2, RGS1, RGS10,
RGS11, RGS12, RGS13, RGS14, RGS16, RGS17, RGS18, RGS19, RGS2, RGS3, RGS4, RGS5, RGS6, RGS9, RHEB, RHEBL1, RHOA, RHOB, RHOBTB1, RHOBTB2, RHOBTB3, RHOC, RHOD, RHOF, RHOG,
RHOH, RHOJ, RHOQ, RHOT1, RHOT2, RHOU, RHOV, RICTOR, RIT1, RNASE1, RNASEL, RND1, RND2, RND3, RNF115, RNF43, RPE, RPEL1, RPL10A, RPL37A, RPL37AP8, RPL5, RPS27A, RPS6, RPS6KA2,
RPS6KB1, RPS6KB2, RPTOR, RRAD, RRAGA, RRAGB, RRAGC, RRAGD, RRAS, RRAS2, RSU1, RTN4R, RXRG, RYBP, S1PR1, S1PR3, SAE1, SAMD5, SAMSN1, SART3, SASH1, SASH3, SCN1A, SCRIB, SDCCAG8,
SDHC, SDK2, SEC23A, SEC23B, SEC24C, SEC24D, SERPINA1, SERPINB7, SERPINB8, SESN1, SESN2, SESN3, SETD1A, SETD1B, SETD2, SFN, SFRP1, SGK1, SGK3, SH2B1, SH2D1A, SH2D1B, SH3BP2, SH3PXD2A, SH3RF1,
SHANK2, SHC1, SHC2, SHC3, SHC4, SHH, SHROOM2, SIK1, SIK2, SIL1, SIRT1, SIRT5, SKP1, SKP2, SLC11A1, SLC11A2, SLC25A16, SLC2A1, SLC2A14, SLC2A3, SLC2A9, SLC33A1, SLC33A2, SLC37A1, SLC37A2,
SLC37A3, SLF1, SLIT2, SLIT3, SMAD1, SMAD2, SMAD3, SMAD4, SMAD5, SMAD6, SMAD7, SMAD9, SMARCA4, SMARCB1, SMARCC1, SMG1, SMO, SMYD3, SNAI1, SNAI2, SNCA, SNX12, SNX8, SOCS1, SOCS5,
SOCS6, SOD1, SORD, SOS1, SOS2, SOX10, SOX2, SOX4, SPG7, SPRED1, SPRED2, SPRY1, SPRY2, SPTAN1, SRC, SREBF1, SRF, SRPK2, SSB, SSH1, SSH2, SSH3, STARD8, STAT1, STAT2,
STAT3, STAT4, STAT5A, STAT5B, STAT6, STIL, STK11, STK17B, STK24, STK25, STK26, STK3, STK32A, STK32B, STK32C, STK38, STK38L, STK39, STK4, STK40, STUB1, STXBP1, STXBP4, STXBP5, STXBP6,
SUFU, SYAP1, SYNGAP1, SYNJ1, SYNJ2, SYNJ2BP, SYNRG, SYT1, TAB1, TAF7, TAMALIN, TANC2, TBC1D4, TBC1D7, TBKBP1, TBX3, TCF7, TCF7L1, TCF7L2, TCL1A, TERT, TESC, TGFB1, TGFB1I1, TGFB2,
TGFB3, THEM4, TIMELESS, TIMP2, TIMP3, TJP1, TLN1, TLR1, TLR2, TLR3, TLR4, TLR5, TLR6, TLR7, TMEM135, TNF, TNFRSF10A, TNFRSF10B, TNFRSF10C, TNFRSF10D, TNK2, TNKS, TNKS2, TNS1, TNS2,
TNS3, TNS4, TONSL, TOX2, TP53, TP53RK, TP63, TPI1, TPM1, TPM4, TRAF3, TRAF4, TRAF6, TRAF7, TRAK2, TRAP1, TRIB1, TRIB2, TRIB3, TRIM2, TRIM23, TRIM3, TRIP10, TRRAP, TSC1,
TSC2, TSSK3, TTC3, TTYH1, TUBA1A, TUBB2B, UAP1, UAP1L1, UBA2, UBA52, UBE2A, UBE2B, UBE2C, UBE2D1, UBE2D2, UBE2E1, UBE2E2, UBE2E3, UBE2G1, UBE2I, UBE2J1, UBE2K, UBE2L3, UBE2L5, UBE2L6,
UBE2N, UBE2NL, UBE2O, UBE2R2, UBE2S, UBE2T, UBE2W, UBE2Z, UBE3B, UBR5, UCHL1, UCK1, UCK2, UCKL1, UGP2, UGT2A1, UGT2A2, ULK3, USP32, USP46, USP6, USP8, UXS1, VAMP2, VAPB,
VASP, VAV1, VAV2, VAV3, VCL, VCP, VDR, VEGFA, VEGFC, VIM, VPS35, WAS, WASL, WDFY1, WDFY2, WDR1, WDR18, WDTC1, WEE1, WHRN, WNT2, WNT2B, WNT3A, WNT4, WNT5A,
WNT5B, WNT9A, WNT9B, XBP1, XIAP, XPO1, XPO5, XRCC3, YAP1, YBX1, YES1, YPEL5, YWHAB, YWHAE, YWHAG, YWHAH, YWHAQ, YWHAZ, YY1, ZBTB18, ZBTB42, ZEB1, ZEB2, ZFAND4, ZFAND5,
ZFP36L1, ZFYVE1, ZFYVE19, ZHX2, ZMAT3, ZNF217, ZNF219, ZNF532, ZNF536, ZNF609, ZNF622, ZNF672
